# intercellular bridge organization

Organism: Xenopus tropicalis
Source: Gene Ontology annotations
Aspect: biological process
Evidence codes: IBA biological aspect of ancestor; IEA electronic annotation

A process that is carried out at the cellular level which results in the assembly, arrangement of constituent parts, or disassembly of the intracellular bridge. An intracellular bridge is a direct link between the cytoplasms of sister cells that allows cells to communicate with one another.

Genes annotated directly (1):
- tex14 (testis expressed 14, intercellular bridge forming factor): acts upstream of or within, IEA | involved in, IBA

Identifier: GO:0043063
Synonyms: intercellular bridge organisation
Parent terms: is a extracellular structure organization
